Deficiency of N-acetylglucosamine-1-phosphotransferase
Homo sapiens, Human Phenotype Ontology gene annotations

Identifier: HP:0003264
Parent terms: is a Abnormality of lysosomal metabolism

Genes with this phenotype in their diseases (1):
- GNPTAB (N-acetylglucosamine-1-phosphate transferase subunits alpha and beta): mucolipidosis type III, alpha/beta (OMIM:252600, 1/1); mucolipidosis type II (OMIM:252500)
